Organism: Rattus norvegicus
Source: Alliance of Genome Resources disease annotations
Evidence codes: IEA electronic annotation; IEP expression pattern

Associated genes (22):
- Ppbp (pro-platelet basic protein): marker, IEP PMID:37059017
- Mir200c (microRNA 200c): marker, IEP PMID:27794206
- Fos (Fos proto-oncogene, AP-1 transcription factor subunit): marker via orthology, IEA based on FOS (Hsa) | marker, IEP PMID:33618583
- Gstm2 (glutathione S-transferase mu 2): implicated via orthology, IEA based on GSTM1 (Hsa)
- Hoxa13 (homeo box A13): marker, IEP PMID:27079746
- Cyp1a1 (cytochrome P450, family 1, subfamily a, polypeptide 1): implicated via orthology, IEA based on CYP1A1 (Hsa)
- Hsd3b3 (hydroxy-delta-5-steroid dehydrogenase, 3 beta- and steroid delta-isomerase 3): implicated via orthology, IEA based on HSD3B2 (Hsa)
- Fgfr2 (fibroblast growth factor receptor 2): marker, IEP PMID:19464577
- Srd5a2 (steroid 5 alpha-reductase 2): implicated via orthology, IEA based on SRD5A2 (Hsa)
- Ar (androgen receptor): implicated via orthology, IEA based on AR (Hsa)
- Gstm1 (glutathione S-transferase mu 1): implicated via orthology, IEA based on GSTM1 (Hsa)
- Hsd3b5 (hydroxy-delta-5-steroid dehydrogenase, 3 beta- and steroid delta-isomerase 5): implicated via orthology, IEA based on HSD3B2 (Hsa)
- Esr2 (estrogen receptor 2): implicated via orthology, IEA based on ESR2 (Hsa)
- Hsd3b5-ps1 (hydroxy-delta-5-steroid dehydrogenase, 3 beta- and steroid delta-isomerase 5, pseudogene 1): implicated via orthology, IEA based on HSD3B2 (Hsa)
- Gstt1 (glutathione S-transferase theta 1): implicated via orthology, IEA based on GSTT1 (Hsa)
- Fgf10 (fibroblast growth factor 10): marker, IEP PMID:19464577
- Gli3 (GLI family zinc finger 3): marker, IEP PMID:27079746
- Hsd3b2 (hydroxy-delta-5-steroid dehydrogenase, 3 beta- and steroid delta-isomerase 2): implicated via orthology, IEA based on HSD3B2 (Hsa)
- Zeb1 (zinc finger E-box binding homeobox 1): marker, IEP PMID:27794206
- Hoxd13 (homeo box D13): marker, IEP PMID:27079746
- Fgf8 (fibroblast growth factor 8): marker, IEP PMID:19464577
- Smad3 (SMAD family member 3): marker, IEP PMID:27794206

Further genes annotated to more specific terms (4):
- Trim67 (tripartite motif-containing 67)
- Mid1 (midline 1)
- Kctd1 (potassium channel tetramerization domain containing 1)
- Trim9 (tripartite motif-containing 9)

Disease: hypospadias
A physical disorder characterized by an abnormally placed urethral opening on the underside of the penis or on the perineum.
Identifier: DOID:10892
Synonyms: familial hypospadias; hypospadia
Parent terms: is a physical disorder; is a penile disease; is a Urogenital Abnormalities
Child terms with annotated genes: Opitz GBBB syndrome (3); Guttmacher syndrome (1); scalp-ear-nipple syndrome (1)
